Gene set: hsa-miR-3944-5p
Species: Homo sapiens
Database: Harmonizome dataset TargetScan Predicted Nonconserved microRNA Targets
Link: http://www.targetscan.org/cgi-bin/targetscan/vert_70/targetscan.cgi?mirg=hsa-miR-3944-5p
Set type: microRNA
Association: target gene-microRNA associations predicted using nonconserved miRNA seed sequences
Measurement: association by computational motif search

Genes (400):
PPHLN1, DEPDC1B, EMSY, ANKRD30A, IQCH, GFOD1, NOL4, CNTF, TMED6, FLT1, MT1M, ZNF747, TLL1, GPNMB, STX16, SPG21, ANO3, WDR64, RBAK, ARHGAP18, KIAA0408, ENTPD4, ZFTRAF1, PEAK1, EGR2,
BLID, ZNRF2, PPIL6, ATP5F1B, AGPAT5, MRAP2, MTCL3, CCDC144A, CPPED1, CCDC116, COL4A4, FANCD2, H2BC5, TJP2, STK33, CFAP57, NF1, KDM4C, EFCAB14, FANCC, CARINH, GGA1, IFT27, GLS, BHMT,
SEPHS1, UBE2D3, PRR23B, NIBAN2, G6PD, AWAT1, PPIL2, OLR1, ANKRD20A4P, ANKRD20A1, AKR1C2, EPHX3, SLFN13, AQP1, GATAD2A, AMER3, DPPA4, ZNF689, WDFY4, BICD2, ANKRD20A2P, ANKRD20A3P, TSSK6, CHRNB2, PRKAR2A,
PPP1R21, ANKRD23, COL4A6, MEP1A, DNAJB13, KIRREL1, STMND1, ZXDC, PLG, DACT2, FCF1, SGCG, SHROOM4, SLA2, RNF213, LONP2, ERBB3, TMEM233, CHURC1-FNTB, TTLL5, UFC1, USF3, COG5, HRCT1, RPUSD1,
FNTB, TGFB3, ZDHHC23, TRIM11, FN1, TEAD2, WDR43, PLPP7, PDCD2, ZACN, ARHGAP32, EPN3, C10orf53, KDM4B, RAB37, SLF2, PAIP2B, XYLT2, REEP4, CD5, FSTL4, FCAR, CACUL1, RXFP3, SMLR1,
PAEP, CCDC81, PTPN18, MIR646HG, CPED1, TBC1D14, AQP5, PRSS38, PWWP2A, CLDN10, PODN, ADCY5, THEM4, RNF183, DGAT1, SLC28A1, POR, NUDT11, ZNF155, NOL10, OSBPL2, C1orf226, CLN8, CEMP1, WNT9A,
SLC5A10, AIFM2, MEAF6, PGM5, TSPAN3, THBS2, AP1S2, SIDT1, MECR, IGSF3, RGR, LAGE3, CCDC174, LIPA, RETSAT, IFFO1, DNAJB12, HTATIP2, HSF4, TSPYL5, INMT, NSUN5, C8orf34, TMEM25, EPB41L5,
SH3BP5, ZNF497, SEMA6D, MR1, DENND1A, SLC46A2, ILDR2, PTEN, CGN, ALG2, XRCC3, PDX1, RAD21, NUTM2G, MPPED1, CHRNA2, TMEM115, ARHGEF6, SAMD10, QRSL1, SMO, TLE4, SFMBT1, MCMDC2, STXBP5,
GSG1L, PATE2, SYNPO2, PKDCC, ATXN7L3B, NRBP2, DHCR7, HEMK1, IPPK, LOC100505478, RIBC1, SPINT4, PSG1, HDDC2, SH3BP5L, KIF5C, NUDCD3, PLEC, ARSD, PARVA, MEOX1, C22orf46P, MLST8, RANBP3, FAIM2,
REEP5, CA8, RALGPS1, ABCG1, FAM114A1, AKNA, UPP2, MAP1B, C15orf62, DFFA, PISD, C6orf62, TBC1D20, RIF1, CDT1, CD81, CALU, TMEM143, KCNIP3, RTF2, PDS5B, LUC7L, DIO3, ARL8A, MOB2,
NPHP3, KCNAB1, IRAK1, HNF4A, PDLIM4, ARIH2OS, AZI2, DNALI1, TAF5L, RPS6KA2, ENC1, ERLIN1, AQP9, PTGS1, RFX7, DNAJA3, SP4, P4HB, DNAH11, YWHAH-AS1, SPC25, FAM20A, KLHL18, FAM91A1, RBM24,
KLK2, SEC14L4, SOHLH1, USB1, INA, TXLNA, DNAI2, GPC1, KLF9, MDGA1, POLR1F, THY1, PTER, FAF2, KCNH5, TNFRSF21, NSUN2, SRSF3, ANKRD54, RNF150, KANK4, TTLL12, XRCC2, JPH3, UBE3C,
SART1, SNAPC5, GUCY2C, TMEM140, BEST3, ZNF791, BTLA, LMBR1, TENT5A, SIGLEC1, MTMR10, MIF4GD, WDR82, HSDL1, MYCT1, CNNM2, DAPL1, PLEKHO2, TMEM254, STX6, LCLAT1, OTULINL, ZNF592, PNPO, KCNN2,
TCAF2, TAB2, TMEM201, PER1, TRAF3, ISX, HAND1, RAC2, ZNF778, DMBT1, MYH11, ATP6V0A1, TNKS, ADCY7, DKK1, KLRD1, TBC1D5, ZNF780A, CLDN19, TYW5, XPNPEP1, MSANTD3, AP2A2, PAGR1, HYCC2,
DNAJC18, DLL4, ABI3BP, RSAD2, KDM4D, RTP1, SLC35D4, MAP3K5, DEF8, UBE4A, TRPM6, CLIC5, SNAP29, AGTR1, NIT1, KLC1, TRIM10, EPHA7, AREL1, RASA3, LCT, KSR1, LSM14B, PDGFRB, KRABD2,
PAG1, MACROH2A1, RIC8A, HAPSTR1, FNDC5, SLAMF1, GATC, ZBTB14, RS1, EPAS1, SPATA13, LASP1, CMYA5, ABCF2, ADAD2, STPG1, CANT1, AFF1, SLC37A3, CEP57, CENPU, MAP3K3, OTX2, UCHL5, AKR1D1
